Curated Gene Ontology annotations of one organism
Evidence codes: ISS sequence or structural similarity

protein homodimerization activity (molecular function, GO:0042803)
- O96764 (Tropomyosin): enables, ISS

regulation of muscle contraction (biological process, GO:0006937)
- O96764: involved in, ISS

Organism: Chironomus kiiensis
